GOCC_90S_PRERIBOSOME
Mus musculus, MSigDB 2026.2.Mm, GO cellular component

90S preribosome

Exact source: GO:0030686

Members (25):
Bop1, Casp8, Imp3, Imp4, Kri1, Mphosph10, Noc2l, Noc4l, Nol6, Nop14, Nop9, Pes1, Pwp2, Rrp36, Rrp7a, Slx9, Srfbp1, Tbl3, Tsr1, Utp18, Utp20, Utp4, Utp6, Wdr12, Wdr3
